GO term: Myo2p-Vac17p-Vac8p transport complex
Species: Saccharomyces cerevisiae S288C
Database: Gene Ontology annotations
Description: A protein complex that is involved in transport of vacuoles to a newly formed daughter cell. In yeast, this complex is composed of Myo2p, Vac17p, and Vac8p.
Identifier: GO:0071563
Parent terms: is a protein-containing complex; part of cytoplasm
Aspect: cellular component
Evidence codes: IDA direct assay; IPI physical interaction

Genes annotated directly (3):
- MYO2 (myosin 2): part of, IPI PMID:12594460; IPI with VAC17 PMID:12594460
- VAC17 (Vac17p): part of, IPI PMID:12594460; IPI with VAC8 PMID:12594460; IPI with MYO2 PMID:12594460
- VAC8 (protein anchor VAC8): part of, IDA PMID:12529432; IPI with VAC17 PMID:12529432; IPI PMID:12594460; IPI with VAC17 PMID:12594460
